# supplement

Organism: Homo sapiens
Source: Harmonizome dataset GeneRIF Biological Term Annotations
Set type: biological term
Association: gene-biological term associations from literature-supported statements describing functions of genes
Measurement: association by literature curation

Genes (22):
VEGFC EGFR FLT1 MDM2 SELENOP HAMP HSPBP1 TP53 CDK4 FBXO32 STAT3 GSTM1 CRP MLH1 COMT CRYAB REG4 SLC29A4 UBQLN4 MTHFR KRAS TRIM63
